Organism: Homo sapiens
Source: miEAA, miRPathDB Reactome mature

microRNAs (10):
- hsa-miR-107
- hsa-miR-1181
- hsa-miR-140-5p
- hsa-miR-145-5p
- hsa-miR-21-3p
- hsa-miR-34c-5p
- hsa-miR-4524a-5p
- hsa-miR-4524b-5p
- hsa-miR-503-5p
- hsa-miR-646

microRNA set: POU5F1 (OCT4) SOX2 NANOG activate genes related to proliferation
